Organism: Danio rerio
Source: FishEnrichr library GO Molecular Function 2018
Set type: genes annotated to a Gene Ontology molecular function

Genes (25):
- golga7 (golgin A7)
- golga7ba (golgin A7 family, member Ba)
- golga7bb (golgin A7 family, member Bb)
- zdhhc1 (zDHHC palmitoyltransferase 1)
- zdhhc12a (zDHHC palmitoyltransferase 12a)
- zdhhc12b (zDHHC palmitoyltransferase 12b)
- zdhhc14 (zDHHC palmitoyltransferase 14)
- zdhhc15a (zDHHC palmitoyltransferase 15a)
- zdhhc15b (zDHHC palmitoyltransferase 15b)
- zdhhc18b (zDHHC palmitoyltransferase 18b)
- zdhhc2 (zDHHC palmitoyltransferase 2)
- zdhhc20a (zDHHC palmitoyltransferase 20a)
- zdhhc20b (zDHHC palmitoyltransferase 20b)
- zdhhc21 (zDHHC palmitoyltransferase 21)
- zdhhc22 (zDHHC palmitoyltransferase 22)
- zdhhc23a (zDHHC palmitoyltransferase 23a)
- zdhhc23b (zDHHC palmitoyltransferase 23b)
- zdhhc24 (zDHHC palmitoyltransferase 24)
- zdhhc3a (zDHHC palmitoyltransferase 3a)
- zdhhc3b (zDHHC palmitoyltransferase 3b)
- zdhhc4 (zDHHC palmitoyltransferase 4)
- zdhhc6 (zDHHC palmitoyltransferase 6)
- zdhhc7 (zDHHC palmitoyltransferase 7)
- zdhhc9 (zDHHC palmitoyltransferase 9)
- zgc:77880 (zgc:77880)

Gene list: protein-cysteine S-palmitoyltransferase activity (GO:0019706)
